THIOLUTIN
Homo sapiens, Probes & Drugs

Targets (4):
- COPS5 (COP9 signalosome subunit 5): biochemical pActivity 5.21
- FFP: biochemical pActivity 4.75
- MAPT (microtubule associated protein tau): biochemical pActivity 4.78
- RORC (RAR related orphan receptor C): biochemical pActivity 6.5
